Set: cortical actin cytoskeleton organization (GO:0030866)
Species: Danio rerio
Database: FishEnrichr library GO Biological Process 2018
Set type: genes annotated to a Gene Ontology biological process

Genes (19):
amotl2a dlg1a dlg1b llgl1 llgl2 nckap1 nckap1l rab13 si:dkey-197j19 strip1 wasa wasb wasla waslb wipf1a wipf1b wipf2a wipf2b wipf3
